# iron-sulfur cluster export from the mitochondrion

Organism: Bos taurus
Source: Gene Ontology annotations
Aspect: biological process
Evidence codes: IEA electronic annotation

The directed movement of iron sulfur clusters from inside the mitochondrion into the cytosol by crossing the inner mitochondrial membrane.

Genes annotated directly (1):
- ABCB7 (ATP binding cassette subfamily B member 7): involved in, IEA

Identifier: GO:0140466
Parent terms: is a iron-sulfur cluster transmembrane transport
